Organism: Homo sapiens
Source: GTRD 20.06 (part 2 of 17)
Method: at least one ChIP-seq meta-cluster of the factor in the promoter, -1000 to +100 bp from the transcription start site

Bound genes, continued:
AC092117.1, AC092118.2, AC092119.2, AC092119.3, AC092120.1, AC092127.1, AC092130.1, AC092132.1, AC092139.1, AC092140.1, AC092140.2, AC092142.2, AC092143.2, AC092155.1, AC092159.3, AC092162.2, AC092168.2, AC092171.4, AC092265.1, AC092279.1, AC092295.1, AC092325.1, AC092336.1, AC092338.1, AC092364.1,
AC092368.3, AC092376.1, AC092422.1, AC092431.1, AC092435.1, AC092436.3, AC092447.4, AC092447.8, AC092468.1, AC092484.1, AC092535.4, AC092542.1, AC092567.1, AC092590.1, AC092611.2, AC092611.3, AC092620.1, AC092620.2, AC092634.4, AC092652.2, AC092653.1, AC092666.1, AC092667.1, AC092669.1, AC092673.1,
AC092674.1, AC092675.1, AC092675.2, AC092687.1, AC092687.2, AC092687.3, AC092718.4, AC092720.1, AC092725.1, AC092746.1, AC092747.1, AC092755.1, AC092756.1, AC092757.2, AC092757.3, AC092794.1, AC092794.2, AC092800.1, AC092802.2, AC092802.3, AC092803.1, AC092807.1, AC092807.2, AC092807.3, AC092810.3,
AC092813.1, AC092813.2, AC092818.1, AC092832.2, AC092839.2, AC092848.1, AC092849.2, AC092868.2, AC092902.2, AC092916.1, AC092920.1, AC092925.1, AC092941.1, AC092941.2, AC092944.1, AC092953.2, AC092954.1, AC092966.1, AC093010.2, AC093010.3, AC093025.1, AC093072.1, AC093074.1, AC093083.1, AC093117.1,
AC093152.1, AC093157.2, AC093159.1, AC093206.1, AC093227.1, AC093248.1, AC093249.2, AC093277.1, AC093281.2, AC093292.1, AC093334.1, AC093382.1, AC093424.1, AC093459.1, AC093484.2, AC093496.1, AC093503.1, AC093503.2, AC093512.1, AC093520.1, AC093523.1, AC093585.1, AC093591.2, AC093599.1, AC093620.1,
AC093627.3, AC093627.7, AC093639.1, AC093677.2, AC093689.1, AC093702.1, AC093725.2, AC093726.1, AC093732.1, AC093732.2, AC093752.2, AC093752.3, AC093766.1, AC093788.1, AC093799.1, AC093817.1, AC093833.1, AC093838.1, AC093843.1, AC093857.1, AC093864.1, AC093879.2, AC093903.1, AC093904.1, AC093911.1,
AC093916.1, AC094104.2, AC095032.2, AC095050.1, AC095057.2, AC095057.3, AC095059.1, AC096536.2, AC096540.1, AC096558.2, AC096564.2, AC096577.1, AC096586.1, AC096586.2, AC096588.1, AC096631.1, AC096637.1, AC096642.1, AC096649.1, AC096666.1, AC096669.1, AC096677.2, AC096708.2, AC096711.1, AC096711.2,
AC096721.1, AC096736.1, AC096745.2, AC096772.1, AC096920.1, AC096947.1, AC096996.2, AC097065.2, AC097173.2, AC097358.2, AC097359.3, AC097372.1, AC097372.4, AC097381.3, AC097382.1, AC097451.1, AC097461.1, AC097468.3, AC097478.1, AC097478.2, AC097478.3, AC097480.1, AC097487.1, AC097504.2, AC097532.2,
AC097535.1, AC097639.1, AC097641.2, AC097713.1, AC097716.1, AC097724.1, AC098484.2, AC098614.1, AC098657.2, AC098820.3, AC098828.2, AC098850.2, AC098934.4, AC099066.1, AC099313.1, AC099329.1, AC099329.2, AC099343.2, AC099398.1, AC099487.1, AC099508.1, AC099508.2, AC099509.2, AC099518.6, AC099520.2,
AC099521.1, AC099524.1, AC099541.1, AC099542.1, AC099542.2, AC099552.3, AC099554.1, AC099567.1, AC099677.4, AC099681.2, AC099684.3, AC099753.1, AC099786.3, AC099788.1, AC099794.1, AC099811.1, AC099811.4, AC099811.5, AC100768.1, AC100774.1, AC100775.1, AC100778.1, AC100778.2, AC100778.3, AC100791.1,
AC100791.2, AC100791.3, AC100793.2, AC100793.4, AC100797.1, AC100801.1, AC100810.3, AC100814.1, AC100821.2, AC100827.3, AC100827.4, AC100830.2, AC100830.3, AC100832.2, AC100835.1, AC100836.1, AC100839.2, AC100847.1, AC100848.1, AC100861.2, AC100863.1, AC100871.2, AC100872.2, AC103563.2, AC103564.1,
AC103591.3, AC103681.2, AC103702.1, AC103703.1, AC103724.3, AC103726.1, AC103739.1, AC103739.2, AC103740.2, AC103764.1, AC103769.1, AC103808.1, AC103808.3, AC103808.5, AC103809.1, AC103843.1, AC103853.2, AC103855.3, AC103858.1, AC103858.2, AC103876.1, AC103925.1, AC103952.1, AC103987.2, AC103993.1,
AC103996.2, AC103996.3, AC104002.3, AC104036.1, AC104051.1, AC104071.1, AC104072.1, AC104083.1, AC104113.1, AC104116.1, AC104118.1, AC104119.1, AC104123.1, AC104129.1, AC104135.1, AC104184.1, AC104187.1, AC104211.3, AC104233.1, AC104316.2, AC104350.1, AC104365.3, AC104389.2, AC104389.5, AC104393.1,
AC104411.1, AC104417.2, AC104458.1, AC104461.1, AC104463.1, AC104472.1, AC104506.1, AC104521.1, AC104532.2, AC104534.1, AC104564.3, AC104564.4, AC104564.5, AC104623.1, AC104640.1, AC104653.2, AC104662.1, AC104662.2, AC104664.1, AC104695.4, AC104758.4, AC104777.1, AC104785.1, AC104794.2, AC104803.1,
AC104819.3, AC104825.1, AC104964.2, AC104964.3, AC104982.2, AC104984.1, AC104984.2, AC104984.3, AC104984.5, AC104985.1, AC104985.2, AC104996.1, AC105020.6, AC105031.2, AC105046.1, AC105094.2, AC105105.1, AC105105.2, AC105105.3, AC105105.4, AC105137.2, AC105177.1, AC105219.2, AC105227.1, AC105265.3,
AC105265.4, AC105275.2, AC105290.1, AC105343.1, AC105345.1, AC105384.1, AC105389.1, AC105390.1, AC105393.2, AC105429.1, AC105450.1, AC105460.1, AC105914.2, AC105935.1, AC105935.2, AC106028.2, AC106028.3, AC106028.4, AC106037.3, AC106052.1, AC106706.1, AC106712.1, AC106729.1, AC106738.1, AC106739.1,
AC106744.1, AC106744.2, AC106745.1, AC106754.1, AC106782.5, AC106789.1, AC106791.2, AC106795.2, AC106795.3, AC106795.5, AC106798.1, AC106799.1, AC106820.3, AC106820.4, AC106822.1, AC106858.1, AC106864.1, AC106870.1, AC106872.5, AC106872.9, AC106873.1, AC106874.1, AC106875.2, AC106886.3, AC106892.1,
AC106900.1, AC107021.2, AC107072.1, AC107214.2, AC107220.1, AC107241.1, AC107294.1, AC107294.3, AC107308.1, AC107373.2, AC107375.1, AC107396.1, AC107398.3, AC107463.1, AC107884.2, AC107905.1, AC107909.1, AC107909.2, AC107926.1, AC107952.2, AC107958.3, AC107973.1, AC107976.1, AC107982.2, AC107993.1,
AC108002.1, AC108025.1, AC108037.1, AC108058.1, AC108066.1, AC108097.1, AC108099.1, AC108102.1, AC108134.2, AC108134.3, AC108136.1, AC108142.1, AC108156.1, AC108206.1, AC108448.1, AC108449.2, AC108449.3, AC108462.1, AC108472.1, AC108482.1, AC108488.1, AC108515.1, AC108673.2, AC108673.3, AC108676.1,
AC108681.1, AC108693.2, AC108704.1, AC108727.2, AC108747.1, AC108751.4, AC108752.1, AC108863.2, AC108868.1, AC108868.2, AC109322.1, AC109349.1, AC109439.2, AC109454.2, AC109462.1, AC109462.2, AC109464.1, AC109471.1, AC109479.3, AC109492.1, AC109495.1, AC109597.2, AC109992.2, AC110023.1, AC110048.2,
AC110058.1, AC110285.5, AC110285.6, AC110491.1, AC110597.3, AC110751.1, AC110760.1, AC110769.1, AC110769.2, AC110792.3, AC110800.1, AC111149.2, AC111152.2, AC111170.1, AC111170.2, AC111182.1, AC111194.1, AC111198.1, AC112176.1, AC112187.3, AC112211.1, AC112219.2, AC112220.2, AC112236.2, AC112242.1,
AC112484.1, AC112491.1, AC112493.1, AC112495.1, AC112503.1, AC112512.1, AC112693.1, AC112693.3, AC112721.2, AC112907.1, AC112907.3, AC113137.1, AC113143.1, AC113145.1, AC113146.1, AC113189.3, AC113192.1, AC113192.3, AC113194.1, AC113331.1, AC113355.1, AC113361.1, AC113382.2, AC113391.1, AC113391.2,
AC113398.2, AC113607.1, AC113608.2, AC113615.1, AC114271.1, AC114316.1, AC114321.1, AC114341.1, AC114401.1, AC114488.3, AC114489.1, AC114501.3, AC114546.2, AC114730.1, AC114730.2, AC114760.2, AC114763.2, AC114776.1, AC114781.2, AC114803.1, AC114808.1, AC114810.1, AC114877.1, AC114912.1, AC114928.1,
AC114939.1, AC114956.1, AC114956.3, AC115099.1, AC115102.1, AC115618.1, AC115618.2, AC115619.1, AC115622.1, AC115989.1, AC116003.3, AC116021.1, AC116025.2, AC116035.1, AC116036.2, AC116096.1, AC116158.1, AC116158.2, AC116312.1, AC116337.3, AC116348.3, AC116351.2, AC116366.1, AC116456.1, AC116609.2,
AC116616.1, AC116651.1, AC116667.1, AC116913.1, AC117373.1, AC117383.1, AC117386.1, AC117386.2, AC117394.2, AC117430.1, AC117462.1, AC117465.1, AC117490.2, AC117498.1, AC117500.3, AC117522.2, AC117569.1, AC117834.1, AC117944.1, AC117945.1, AC118553.1, AC118658.1, AC118754.2, AC118755.1, AC118755.2,
AC118758.3, AC119396.1, AC119403.1, AC119424.1, AC119427.1, AC119677.1, AC119800.1, AC119868.2, AC120024.1, AC120036.4, AC120042.1, AC120042.3, AC120053.1, AC120114.2, AC120349.1, AC120498.10, AC120498.6, AC120498.9, AC121247.1, AC121338.2, AC121757.1, AC121761.2, AC121764.1, AC122134.1, AC122136.1,
AC122138.1, AC122688.2, AC122710.1, AC123595.1, AC123595.2, AC123768.2, AC123786.1, AC123912.1, AC123912.4, AC124045.1, AC124066.1, AC124067.1, AC124067.2, AC124067.4, AC124069.1, AC124254.2, AC124276.1, AC124283.1, AC124283.3, AC124301.1, AC124303.1, AC124312.4, AC124312.5, AC124784.1, AC124861.1,
AC124893.1, AC124944.1, AC125257.1, AC125257.2, AC125421.1, AC125421.2, AC125494.1, AC125603.1, AC125603.3, AC125603.4, AC125611.3, AC125613.1, AC125807.2, AC126121.2, AC126175.2, AC126177.3, AC126177.8, AC126178.1, AC126365.1, AC126407.1, AC126696.1, AC126763.1, AC126768.1, AC126768.2, AC126773.3,
AC126773.6, AC127002.2, AC127024.2, AC127024.3, AC127024.4, AC127024.5, AC127024.6, AC127029.2, AC127496.2, AC127496.3, AC127496.4, AC127496.5, AC127521.1, AC127522.1, AC127526.1, AC127537.1, AC127894.1, AC128685.1, AC128687.2, AC128707.1, AC128709.1, AC128709.3, AC129492.2, AC129510.1, AC129510.2,
AC129807.1, AC129915.3, AC130324.1, AC130324.3, AC130343.2, AC130371.1, AC130404.1, AC130650.1, AC130650.2, AC130651.1, AC130710.1, AC131009.2, AC131009.3, AC131159.1, AC131210.1, AC131212.1, AC131235.3, AC131254.2, AC131391.1, AC131649.1, AC131934.1, AC131956.2, AC131971.1, AC132192.1, AC132216.1,
AC132217.1, AC132219.1, AC132803.1, AC132825.3, AC132872.1, AC132872.2, AC132872.3, AC132938.1, AC132938.2, AC133065.1, AC133106.1, AC133539.1, AC133550.3, AC133552.5, AC133794.1, AC133865.1, AC133919.1, AC133919.2, AC133961.1, AC134043.2, AC134312.1, AC134312.2, AC134312.3, AC134312.4, AC134312.6,
AC134349.1, AC134682.1, AC134772.1, AC134775.1, AC134978.1, AC135012.1, AC135012.2, AC135048.2, AC135048.3, AC135050.1, AC135050.3, AC135050.5, AC135166.1, AC135178.4, AC135178.6, AC135279.4, AC135371.1, AC135388.1, AC135457.1, AC135507.1, AC135782.3, AC135895.1, AC136424.2, AC136443.3, AC136475.3,
AC136475.5, AC136475.7, AC136489.1, AC136628.1, AC136777.1, AC137579.1, AC137579.2, AC137590.2, AC137630.3, AC137834.2, AC137894.1, AC137936.1, AC138028.3, AC138028.5, AC138028.6, AC138123.1, AC138207.1, AC138207.4, AC138230.1, AC138331.1, AC138360.1, AC138393.3, AC138466.1, AC138466.3, AC138512.1,
AC138646.1, AC138761.1, AC138811.1, AC138904.3, AC138932.2, AC138932.5, AC138956.2, AC139100.1, AC139100.2, AC139149.1, AC139491.3, AC139493.2, AC139497.1, AC139530.1, AC139530.3, AC139712.3, AC139718.1, AC139718.2, AC139795.2, AC139887.1, AC139887.4, AC140118.1, AC140725.1, AC142086.1, AC142472.1,
AC144450.1, AC144521.1, AC144831.1, AC144833.1, AC144836.1, AC145124.1, AC145207.2, AC145207.6, AC145207.7, AC145285.3, AC145285.6, AC145350.4, AC145423.2, AC145423.3, AC145625.1, AC147067.1, AC147067.2, AC147651.3, AC148476.1, AC148477.2, AC148477.4, AC211433.2, AC211476.2, AC231533.1, AC233266.2,
AC233280.1, AC233701.1, AC233702.9, AC233728.1, AC233992.1, AC233992.3, AC234778.2, AC234917.1, AC239727.1, AC239800.2, AC239803.1, AC239804.1, AC239868.3, AC241644.1, AC241644.3, AC242426.2, AC242426.3, AC242988.1, AC243547.2, AC243571.2, AC243585.1, AC243585.2, AC243654.1, AC243654.3, AC243773.1,
AC243773.2, AC243829.1, AC243960.1, AC243960.3, AC243965.2, AC243967.3, AC243972.1, AC244021.2, AC244034.2, AC244035.2, AC244093.3, AC244100.2, AC244100.4, AC244131.2, AC244250.1, AC244453.1, AC244453.2, AC244453.3, AC244502.3, AC244517.1, AC244517.11, AC244517.4, AC244517.7, AC245014.1, AC245014.3,
AC245036.5, AC245041.2, AC245052.1, AC245052.7, AC245060.2, AC245100.1, AC245100.6, AC245140.1, AC245140.2, AC245164.1, AC245187.1, AC245187.2, AC245452.5, AC245519.1, AC245884.1, AC245884.10, AC245884.8, AC246680.1, AC246785.3, AC246787.2, AC247036.1, AC253536.6, AC253576.2, AC254562.2, AC254629.1,
AC254633.1, ACAA1, ACAA2, ACACA, ACACB, ACAD10, ACAD11, ACAD8, ACAD9, ACADL, ACADM, ACADS, ACADSB, ACADVL, ACAN, ACAP1, ACAP2, ACAP3, ACAT1, ACAT2, ACBD3, ACBD4, ACBD5, ACBD7, ACCS,
ACD, ACE, ACE2, ACE2-DT, ACE3P, ACER1, ACER2, ACER3, ACHE, ACIN1, ACKR1, ACKR2, ACKR3, ACKR4, ACKR5, ACLY, ACMSD, ACNATP, ACO1, ACO2, ACOT1, ACOT11, ACOT12, ACOT13, ACOT2,
ACOT4, ACOT6, ACOT7, ACOT8, ACOT9, ACOX1, ACOX2, ACOX3, ACOXL, ACOXL-AS1, ACP1, ACP2, ACP3, ACP4, ACP5, ACP6, ACP7, ACR, ACRBP, ACRV1, ACSBG1, ACSBG2, ACSF2, ACSF3, ACSL1,
ACSL3, ACSL4, ACSL5, ACSL6, ACSL6-AS1, ACSM1, ACSM2A, ACSM3, ACSM4, ACSM5, ACSM6, ACSS1, ACSS2, ACSS3, ACTA1, ACTA2, ACTA2-AS1, ACTB, ACTBP1, ACTBP12, ACTE1P, ACTG1, ACTG1P12, ACTG1P15, ACTG1P16,
ACTG1P19, ACTG1P21, ACTG1P23, ACTG1P24, ACTG1P25, ACTG2, ACTL10, ACTL11P, ACTL6A, ACTL6B, ACTL7A, ACTL8, ACTL9, ACTMAP, ACTN1, ACTN1-DT, ACTN2, ACTN3, ACTN4, ACTN4P1, ACTR10, ACTR1A, ACTR1B, ACTR2, ACTR3,
ACTR3B, ACTR3C, ACTR3P2, ACTR5, ACTR6, ACTR8, ACTRT3, ACVR1, ACVR1B, ACVR1C, ACVR2A, ACVR2B, ACVR2B-AS1, ACVRL1, ACY1, ACY3, ACYP1, ACYP2, AD000671.3, AD001527.1, ADA, ADA2, ADAD1, ADAD1P2, ADAD2,
ADAD2-AS1, ADAM10, ADAM11, ADAM12, ADAM15, ADAM17, ADAM18, ADAM19, ADAM19-AS1, ADAM1B, ADAM2, ADAM20, ADAM20P3, ADAM21, ADAM21P1, ADAM22, ADAM23, ADAM24P, ADAM28, ADAM29, ADAM30, ADAM32, ADAM33, ADAM3A, ADAM3B,
ADAM5, ADAM6, ADAM7, ADAM7-AS2, ADAM8, ADAM9, ADAMDEC1, ADAMTS1, ADAMTS10, ADAMTS12, ADAMTS13, ADAMTS14, ADAMTS15, ADAMTS16, ADAMTS16-DT, ADAMTS17, ADAMTS18, ADAMTS19, ADAMTS2, ADAMTS20, ADAMTS3, ADAMTS4, ADAMTS5, ADAMTS6, ADAMTS7,
ADAMTS7P1, ADAMTS7P3, ADAMTS7P4, ADAMTS8, ADAMTS9, ADAMTS9-AS1, ADAMTS9-AS2, ADAMTSL1, ADAMTSL2, ADAMTSL3, ADAMTSL4, ADAMTSL5, ADAP1, ADAP2, ADAR, ADARB1, ADARB2, ADARB2-AS1, ADAT1, ADAT2, ADAT3, ADCK1, ADCK2, ADCK5, ADCY1,
ADCY10, ADCY10P1, ADCY2, ADCY3, ADCY4, ADCY5, ADCY6, ADCY6-DT, ADCY7, ADCY8, ADCY9, ADCYAP1, ADCYAP1R1, ADD1, ADD2, ADD3, ADD3-AS1, ADGB, ADGB-DT, ADGRA1, ADGRA2, ADGRA3, ADGRA3P1, ADGRB1, ADGRB2,
ADGRB3, ADGRD1, ADGRD2, ADGRE2, ADGRE3, ADGRE5, ADGRF1, ADGRF3, ADGRF4, ADGRF5, ADGRF5P1, ADGRG1, ADGRG2, ADGRG3, ADGRG4, ADGRG5, ADGRG6, ADGRG7, ADGRL1, ADGRL1-AS1, ADGRL2, ADGRL3, ADGRL4, ADGRV1, ADH1A,
ADH1B, ADH1C, ADH4, ADH5, ADH5P3, ADH6, ADH7, ADHFE1, ADI1, ADI1P3, ADIG, ADIPOQ, ADIPOQ-AS1, ADIPOR1, ADIPOR2, ADIRF, ADISSP, ADK, ADM, ADM2, ADM5, ADNP, ADNP-AS1, ADNP2, ADO,
ADORA1, ADORA2A, ADORA2A-AS1, ADORA2B, ADORA3, ADPGK, ADPGK-AS1, ADPRH, ADPRHL1, ADPRM, ADPRS, ADRA1A, ADRA1B, ADRA1D, ADRA2A, ADRA2B, ADRA2C, ADRB1, ADRB2, ADRB3, ADRM1, ADSL, ADSS1, ADSS2, ADTRP,
AEBP1, AEBP2, AEN, AF001548.1, AF001548.2, AF015720.1, AF038458.2, AF064860.1, AF067845.5, AF099810.1, AF106564.1, AF107885.2, AF111167.1, AF111169.2, AF111169.3, AF121898.1, AF123462.1, AF124730.1, AF127577.1, AF127577.2, AF127577.3, AF127936.1, AF129075.2, AF129408.1, AF131215.4,
AF131215.5, AF131215.6, AF131215.7, AF181450.1, AF186192.1, AF186192.3, AF213884.3, AF230666.1, AF233439.2, AF235103.1, AF241728.1, AF287957.1, AFAP1, AFAP1-AS1, AFAP1L1, AFAP1L2, AFDN, AFF1, AFF2, AFF3, AFF4, AFF4-DT, AFG1L, AFG2A, AFG2B,
AFG3L1P, AFG3L2, AFM, AFMID, AFP, AFTPH, AGA, AGA-DT, AGAP1, AGAP1-IT1, AGAP11, AGAP2, AGAP2-AS1, AGAP3, AGAP4, AGAP6, AGBL1, AGBL1-AS1, AGBL2, AGBL3, AGBL4, AGBL4-AS1, AGBL4-IT1, AGBL5, AGBL5-AS1,
AGER, AGFG1, AGFG2, AGGF1, AGGF1P4, AGGF1P6, AGGF1P7, AGGF1P8, AGGF1P9, AGK, AGK-DT, AGL, AGMAT, AGMO, AGO1, AGO2, AGO3, AGO4, AGPAT1, AGPAT2, AGPAT3, AGPAT4, AGPAT4-IT1, AGPAT5, AGPS,
AGPS-DT, AGR2, AGR3, AGRN, AGT, AGTPBP1, AGTR1, AGTR2, AGTRAP, AGXT, AGXT2, AHCTF1, AHCY, AHCYL1, AHCYL2, AHCYP2, AHCYP4, AHCYP5, AHCYP7, AHDC1, AHI1, AHI1-DT, AHNAK, AHNAK2, AHR,
AHRR, AHSA1, AHSA2P, AHSG, AHSP, AICDA, AIDA, AIDAP2, AIF1, AIF1L, AIFM1, AIFM2, AIFM3, AIG1, AIG1P1, AIM2, AIMP1, AIMP2, AIP, AIPL1, AIRE, AIRIM, AIRN, AJ003147.1, AJ003147.2,
AJ006995.1, AJ009632.1, AJ009632.2, AJ011931.1, AJ239318.1, AJ239328.1, AJAP1, AJM1, AJUBA, AK1, AK2, AK2P1, AK3, AK3P3, AK3P4, AK3P7, AK4, AK4P5, AK5, AK6, AK6P2, AK7, AK8, AK9, AKAIN1,
AKAP1, AKAP1-DT, AKAP10, AKAP11, AKAP12, AKAP13, AKAP14, AKAP17A, AKAP19, AKAP2, AKAP3, AKAP5, AKAP6, AKAP7, AKAP8, AKAP8L, AKAP8P1, AKAP9, AKIP1, AKIRIN1, AKIRIN2, AKNA, AKNAD1, AKR1A1, AKR1B1,
AKR1B10, AKR1B15, AKR1B1P1, AKR1C1, AKR1C2, AKR1C3, AKR1C4, AKR1C6P, AKR1C7P, AKR1C8, AKR1D1, AKR1E2, AKR7A2, AKR7A3, AKR7L, AKT1, AKT1S1, AKT2, AKT3, AKTIP, AL008626.1, AL008635.1, AL008638.3, AL008718.2, AL008718.3,
AL008719.1, AL008721.2, AL008723.1, AL008729.2, AL008733.1, AL009050.1, AL009181.1, AL020994.1, AL020994.3, AL020996.1, AL020996.3, AL020997.2, AL021026.1, AL021391.1, AL021393.1, AL021408.1, AL021578.1, AL021707.3, AL021707.5, AL021707.6, AL021707.7, AL021807.1, AL021878.2, AL022067.1, AL022100.2,
AL022157.1, AL022310.1, AL022311.1, AL022313.2, AL022315.1, AL022318.1, AL022322.1, AL022323.2, AL022323.3, AL022328.1, AL022328.3, AL022329.2, AL022329.3, AL022724.2, AL023284.4, AL023581.1, AL023581.2, AL023584.1, AL023584.2, AL023653.1, AL023693.1, AL023803.2, AL023803.3, AL023806.1, AL023881.1,
AL024474.2, AL024497.1, AL031056.1, AL031056.2, AL031118.1, AL031123.2, AL031186.1, AL031274.1, AL031275.1, AL031280.1, AL031283.3, AL031289.1, AL031386.1, AL031428.1, AL031429.2, AL031432.1, AL031432.3, AL031587.2, AL031587.4, AL031595.2, AL031599.1, AL031600.3, AL031658.2, AL031663.3, AL031665.2,
AL031666.3, AL031670.1, AL031674.1, AL031709.1, AL031710.2, AL031714.1, AL031768.1, AL031772.1, AL031775.1, AL031775.2, AL031848.1, AL031848.2, AL031985.3, AL033379.1, AL033381.1, AL033381.2, AL033384.1, AL033384.2, AL033504.1, AL033528.2, AL034349.1, AL034374.1, AL034428.1, AL034546.1, AL034548.1,
AL034550.1, AL035078.2, AL035250.2, AL035252.3, AL035404.2, AL035409.1, AL035415.1, AL035416.1, AL035420.3, AL035425.2, AL035427.1, AL035458.2, AL035461.2, AL035541.1, AL035658.1, AL035691.1, AL035696.1, AL035701.1, AL035706.1, AL049539.1, AL049541.1, AL049541.2, AL049552.1, AL049594.1, AL049597.2,
AL049612.1, AL049648.1, AL049651.2, AL049747.1, AL049775.2, AL049775.3, AL049777.1, AL049780.1, AL049780.2, AL049794.2, AL049796.1, AL049812.2, AL049829.2, AL049833.2, AL049835.1, AL049836.2, AL049838.1, AL049840.4, AL049840.6, AL049869.2, AL049870.3, AL049874.3, AL050320.1, AL050327.1, AL050331.2,
AL050338.1, AL050343.2, AL050344.1, AL050403.2, AL050404.1, AL078581.3, AL078581.4, AL078587.1, AL078590.1, AL078599.2, AL078604.2, AL078645.1, AL079343.1, AL080251.1, AL080276.2, AL080284.1, AL080313.1, AL080316.1, AL080317.1, AL096677.2, AL096701.3, AL096799.1, AL096803.4, AL096814.1, AL096828.1,
AL096828.2, AL096828.3, AL096869.3, AL109610.1, AL109614.1, AL109659.2, AL109807.1, AL109811.1, AL109811.2, AL109811.4, AL109837.2, AL109933.1, AL109936.2, AL109945.1, AL109954.1, AL109976.1, AL110115.1, AL110115.2, AL110292.1, AL110504.1, AL110505.1, AL117190.2, AL117332.1, AL117335.1, AL117336.1,
AL117341.1, AL117348.1, AL117378.2, AL117379.1, AL118505.1, AL118508.2, AL118522.1, AL118556.1, AL118558.3, AL121578.3, AL121580.1, AL121583.1, AL121584.1, AL121652.1, AL121655.1, AL121672.1, AL121672.3, AL121748.1, AL121759.1, AL121759.2, AL121761.1, AL121768.1, AL121772.2, AL121772.3, AL121782.1,
AL121790.1, AL121790.2, AL121796.1, AL121809.2, AL121820.2, AL121823.1, AL121829.2, AL121839.2, AL121852.1, AL121885.1, AL121885.3, AL121890.5, AL121895.2, AL121901.1, AL121904.1, AL121906.1, AL121906.2, AL121917.2, AL121929.1, AL121944.1, AL121970.1, AL121985.1, AL121987.1, AL121988.1, AL121989.1,
AL121992.2, AL121999.1, AL122008.1, AL122010.1, AL122017.1, AL122023.1, AL122034.1, AL122035.2, AL122125.1, AL132640.3, AL132642.1, AL132655.1, AL132655.2, AL132656.3, AL132657.1, AL132671.1, AL132711.1, AL132712.1, AL132712.2, AL132765.2, AL132801.1, AL132822.1, AL132855.1, AL132857.1, AL132875.2,
AL132989.1, AL133163.3, AL133215.3, AL133230.1, AL133232.1, AL133240.1, AL133243.1, AL133243.2, AL133255.1, AL133260.2, AL133268.2, AL133268.3, AL133279.2, AL133279.3, AL133297.1, AL133299.1, AL133304.1, AL133304.2, AL133304.3, AL133329.1, AL133342.1, AL133346.1, AL133368.2, AL133370.1, AL133372.2,
AL133372.3, AL133387.1, AL133387.2, AL133396.2, AL133406.3, AL133410.1, AL133445.2, AL133467.2, AL133481.3, AL133499.1, AL133520.1, AL133551.1, AL133553.1, AL135786.2, AL135878.1, AL135902.2, AL135905.1, AL135924.2, AL135934.1, AL135937.1, AL135960.1, AL135999.3, AL136038.2, AL136099.1, AL136114.1,
AL136115.1, AL136115.2, AL136131.2, AL136131.3, AL136141.1, AL136146.2, AL136164.1, AL136164.4, AL136172.1, AL136181.1, AL136295.7, AL136298.1, AL136301.1, AL136307.1, AL136309.4, AL136322.1, AL136360.2, AL136361.1, AL136376.1, AL136526.1, AL136531.1, AL136980.1, AL136982.7, AL136984.1, AL136985.1,
AL136985.2, AL136987.1, AL137001.1, AL137002.1, AL137003.2, AL137009.1, AL137024.1, AL137026.1, AL137027.1, AL137060.3, AL137071.1, AL137076.1, AL137078.1, AL137078.2, AL137127.1, AL137230.1, AL137246.2, AL137779.1, AL137784.2, AL137796.1, AL137798.1, AL137802.2, AL137856.1, AL138478.1, AL138690.1,
AL138731.1, AL138749.1, AL138759.1, AL138760.1, AL138762.1, AL138767.1, AL138787.2, AL138808.1, AL138820.1, AL138831.1, AL138831.2, AL138885.2, AL138895.1, AL138899.1, AL138916.1, AL138916.2, AL138918.1, AL138921.2, AL138955.1, AL138962.1, AL138963.4, AL138966.2, AL138995.1, AL138999.1, AL139002.1,
AL139021.1, AL139023.1, AL139035.1, AL139081.1, AL139099.1, AL139099.2, AL139099.4, AL139120.1, AL139123.1, AL139124.1, AL139142.1, AL139230.1, AL139240.1, AL139241.1, AL139246.1, AL139246.4, AL139246.5, AL139254.1, AL139280.1, AL139286.2, AL139287.1, AL139288.1, AL139317.1, AL139317.3, AL139348.1,
AL139350.1, AL139383.1, AL139384.2, AL139393.2, AL139407.1, AL139412.1, AL139420.2, AL139424.1, AL139807.1, AL139824.1, AL157359.1, AL157359.2, AL157371.1, AL157373.2, AL157392.3, AL157392.4, AL157392.5, AL157400.3, AL157400.5, AL157414.1, AL157414.2, AL157700.1, AL157709.1, AL157762.1, AL157786.1,
AL157813.1, AL157817.1, AL157831.2, AL157832.1, AL157832.2, AL157871.5, AL157882.1, AL157884.2, AL157888.1, AL157904.1, AL157932.1, AL157937.1, AL157938.2, AL157944.1, AL157955.1, AL158032.2, AL158042.1, AL158055.1, AL158071.4, AL158071.5, AL158147.1, AL158151.3, AL158151.4, AL158152.2, AL158163.1,
AL158163.2, AL158166.1, AL158196.1, AL158206.1, AL158207.2, AL158211.1, AL158211.2, AL158211.3, AL158211.4, AL158801.3, AL158817.1, AL158825.2, AL158834.1, AL158834.2, AL158835.2, AL158847.1, AL159153.1, AL159169.2, AL159169.3, AL160004.1, AL160163.1, AL160262.1, AL160286.3, AL160290.1, AL160291.1,
AL160313.1, AL160313.2, AL160408.2, AL160408.4, AL160411.1, AL161421.1, AL161638.1, AL161638.2, AL161640.1, AL161645.1, AL161668.1, AL161668.2, AL161668.4, AL161669.3, AL161716.1, AL161729.1, AL161729.2, AL161734.1, AL161747.2, AL161752.1, AL161756.1, AL161757.2, AL161757.5, AL161772.1, AL161782.1,
AL161785.2, AL161785.3, AL161793.1, AL161908.2, AL161909.2, AL161937.1, AL161938.1, AL162151.1, AL162171.1, AL162231.2, AL162253.1, AL162258.2, AL162274.1, AL162274.2, AL162311.3, AL162384.1, AL162385.2, AL162386.2, AL162390.1, AL162391.1, AL162394.1, AL162399.1, AL162400.1, AL162408.1, AL162412.1,
AL162426.1, AL162431.1, AL162464.1, AL162497.1, AL162511.1, AL162582.1, AL162591.2, AL162595.2, AL162632.3, AL162713.1, AL162724.1, AL162727.1, AL162742.1, AL163953.1, AL163973.3, AL163974.1, AL352977.2, AL352979.2, AL352984.1, AL353052.2, AL353150.1, AL353152.1, AL353581.1, AL353600.1, AL353604.1,
AL353608.1, AL353614.1, AL353615.1, AL353622.2, AL353651.1, AL353651.2, AL353658.2, AL353689.2, AL353699.1, AL353708.1, AL353708.3, AL353732.1, AL353740.1, AL353743.2, AL353747.2, AL353771.1, AL353780.1, AL353796.1, AL353801.2, AL353801.3, AL353803.2, AL353803.4, AL353803.5, AL353804.2, AL353811.1,
AL354674.1, AL354694.1, AL354696.1, AL354707.1, AL354726.1, AL354754.1, AL354760.1, AL354810.1, AL354811.1, AL354813.1, AL354824.1, AL354836.1, AL354861.3, AL354872.2, AL354892.1, AL354892.2, AL354892.3, AL354919.1, AL354919.2, AL354936.1, AL354949.1, AL354950.1, AL354977.1, AL354984.1, AL354984.2,
AL354994.1, AL355001.2, AL355075.2, AL355075.3, AL355075.4, AL355076.2, AL355102.3, AL355102.5, AL355112.1, AL355140.1, AL355297.2, AL355297.3, AL355303.1, AL355306.2, AL355310.1, AL355310.3, AL355312.2, AL355314.1, AL355376.1, AL355472.2, AL355472.3, AL355482.1, AL355482.2, AL355483.1, AL355483.3,
AL355490.2, AL355497.2, AL355526.1, AL355537.1, AL355581.1, AL355607.1, AL355803.1, AL355810.1, AL355816.1, AL355816.2, AL355834.1, AL355870.1, AL355922.4, AL355974.1, AL355994.3, AL356017.1, AL356019.1, AL356019.2, AL356108.1, AL356130.2, AL356133.2, AL356289.1, AL356309.1, AL356309.2, AL356310.1,
AL356311.1, AL356364.1, AL356387.1, AL356414.1, AL356421.2, AL356441.1, AL356488.2, AL356489.1, AL356489.2, AL356740.3, AL356753.1, AL356859.1, AL356966.1, AL357033.1, AL357033.3, AL357052.1, AL357054.3, AL357054.4, AL357078.1, AL357078.2, AL357093.1, AL357127.1, AL357140.2, AL357172.1, AL357314.1,
AL357518.1, AL357552.2, AL357558.1, AL357673.2, AL357793.2, AL357874.2, AL357936.1, AL358072.1, AL358075.1, AL358115.1, AL358176.4, AL358332.1, AL358333.3, AL358334.1, AL358334.3, AL358393.1, AL358472.4, AL358473.1, AL358613.2, AL358781.1, AL358790.1, AL358876.2, AL358933.1, AL358937.1, AL359081.1,
AL359091.3, AL359091.4, AL359091.5, AL359094.2, AL359095.1, AL359182.1, AL359232.1, AL359237.1, AL359238.1, AL359258.2, AL359317.1, AL359397.1, AL359475.1, AL359502.1, AL359532.1, AL359551.1, AL359555.1, AL359636.2, AL359682.1, AL359693.1, AL359694.2, AL359697.1, AL359706.1, AL359710.1, AL359711.2,
AL359715.1, AL359715.2, AL359715.3, AL359745.1, AL359752.1, AL359764.1, AL359792.1, AL359851.1, AL359878.1, AL359880.1, AL359881.2, AL359881.3, AL359915.1, AL359921.2, AL359922.2, AL359962.1, AL359962.2, AL359979.1, AL360012.1, AL360013.2, AL360091.1, AL360091.2, AL360091.3, AL360093.1, AL360157.1,
AL360169.2, AL360181.1, AL360181.2, AL360181.4, AL360182.2, AL360268.1, AL360268.2, AL360270.3, AL360295.1, AL365181.1, AL365181.4, AL365184.1, AL365203.2, AL365204.2, AL365205.4, AL365258.1, AL365295.1, AL365318.1, AL365356.1, AL365356.3, AL365356.4, AL365361.1, AL365434.1, AL365436.2, AL389889.1,
AL390061.1, AL390066.1, AL390195.1, AL390195.2, AL390208.1, AL390243.1, AL390254.1, AL390294.1, AL390718.1, AL390719.2, AL390726.2, AL390726.4, AL390760.1, AL390778.1, AL390786.1, AL390816.2, AL390835.1, AL390856.1, AL390860.1, AL390866.1, AL390962.1, AL391001.1, AL391069.1, AL391069.3, AL391095.1,
AL391095.3, AL391097.1, AL391261.2, AL391262.1, AL391335.1, AL391336.1, AL391421.1, AL391422.2, AL391497.1, AL391645.1, AL391704.1, AL391834.1, AL391834.2, AL391863.2, AL391869.1, AL391988.1, AL392046.1, AL392083.1, AL392086.1, AL392089.1, AL392172.1, AL392183.1, AL441943.1, AL441943.2, AL442067.1,
AL442067.2, AL442071.1, AL442125.1, AL442125.2, AL442128.2, AL442163.1, AL442638.1, AL445123.1, AL445190.1, AL445218.1, AL445222.1, AL445223.1, AL445237.1, AL445248.1, AL445288.1, AL445307.1, AL445309.1, AL445430.2, AL445471.2, AL445490.1, AL445493.2, AL445493.3, AL445531.1, AL445584.2, AL445623.1,
AL445645.1, AL445649.1, AL445685.1, AL445933.2, AL449266.1, AL449423.1, AL450003.1, AL450263.1, AL450267.1, AL450270.1, AL450306.1, AL450344.1, AL450344.2, AL450344.3, AL450345.1, AL450426.1, AL450442.1, AL450468.2, AL450469.1, AL450990.1, AL450992.1, AL451007.2, AL451042.1, AL451049.1, AL451067.1

Factor: FOXA1 (forkhead box A1)
